# EIF3C

Organism: Homo sapiens
Source: miEAA, NPInter mature

microRNAs (22):
hsa-miR-615-3p hsa-miR-589-3p hsa-miR-1228-3p hsa-miR-134-5p hsa-miR-186-3p hsa-miR-4261 hsa-miR-149-3p hsa-miR-320c hsa-miR-432-3p hsa-miR-196a-3p hsa-miR-3118 hsa-miR-1226-3p hsa-miR-362-3p hsa-miR-877-3p hsa-miR-425-5p hsa-miR-329-3p hsa-miR-545-3p hsa-miR-1915-3p hsa-miR-361-3p hsa-miR-3136-5p hsa-miR-181b-3p hsa-miR-3117-3p
